# phosphofructokinase activity

Organism: Rattus norvegicus
Source: Gene Ontology annotations
Aspect: molecular function
Evidence codes: IMP mutant phenotype; ISO sequence orthology; NAS non-traceable author statement

Catalysis of the transfer of a phosphate group, usually from ATP, to a phosphofructose substrate molecule.

Genes annotated directly (1):
- Pfkm (phosphofructokinase, muscle): enables, IMP PMID:14522413; NAS PMID:8764833; ISO

Further genes annotated to more specific terms (6):
- Pfkfb1 (6-phosphofructo-2-kinase/fructose-2,6-biphosphatase 1)
- Pfkfb2 (6-phosphofructo-2-kinase/fructose-2,6-biphosphatase 2)
- Pfkfb3 (6-phosphofructo-2-kinase/fructose-2,6-biphosphatase 3)
- Pfkfb4 (6-phosphofructo-2-kinase/fructose-2,6-biphosphatase 4)
- Pfkl (phosphofructokinase, liver type)
- Pfkp (phosphofructokinase, platelet)

Identifier: GO:0008443
Parent terms: is a phosphotransferase activity, alcohol group as acceptor; is a carbohydrate kinase activity
Child terms with annotated genes: 6-phosphofructokinase activity (3); 6-phosphofructo-2-kinase activity (4)
